# MP:0008033 impaired lipolysis

Organism: Mus musculus
Source: Enrichr library MGI Mammalian Phenotype 2017
Set type: genes associated with a phenotype

Genes (11):
Hcar1 Thra Mgll Irs1 Fabp4 Cav1 Abhd5 Azgp1 Plin1 Fgf21 Col18a1
